Organism: Candidozyma auris
Source: Gene Ontology annotations
Aspect: biological process
Evidence codes: IEA electronic annotation

Genes annotated directly: acts upstream of or within, IEA (50):
- B9J08_000341
- B9J08_000637
- B9J08_000647
- B9J08_000967
- B9J08_001144
- B9J08_002016
- B9J08_002100
- B9J08_002208
- B9J08_002370
- B9J08_002476
- B9J08_002524
- B9J08_002728
- B9J08_002941
- B9J08_003029
- B9J08_003619
- B9J08_003630
- B9J08_003670
- B9J08_003717
- B9J08_003858
- B9J08_003861
- B9J08_004355
- B9J08_004661
- B9J08_004844
- B9J08_004924
- B9J08_005137
- B9J08_005212
- B9J08_005250
- B9J08_005384
- B9J08_005461
- CJI97_000649
- CJI97_001462
- CJI97_001574
- CJI97_001915
- CJI97_002146
- CJI97_002207
- CJI97_002781
- CJI97_003014
- CJI97_003100
- CJI97_003692
- CJI97_003703
- CJI97_003745
- CJI97_003791
- CJI97_003819
- CJI97_003931
- CJI97_005008
- CJI97_005294
- CJI97_005467
- CJI97_005544
- GCN5 (histone acetyltransferase GCN5)
- UBR2

Further genes annotated to more specific terms (32):
B9J08_000025, B9J08_000062, B9J08_000291, B9J08_000645, B9J08_000747, B9J08_001077, B9J08_001094, B9J08_001190, B9J08_001300, B9J08_001400, B9J08_001872, B9J08_002059, B9J08_002060, B9J08_002127, B9J08_002837, B9J08_003424, B9J08_003453, B9J08_003735, B9J08_003736, B9J08_003822, B9J08_003966, B9J08_004116, B9J08_004340, B9J08_004457, B9J08_004624,
B9J08_005406, B9J08_005567, CJI97_003934, CRZ1, CYR1, GPA2, TPK2

GO term: regulation of transcription by RNA polymerase II
Any process that modulates the frequency, rate or extent of transcription mediated by RNA polymerase II.
Identifier: GO:0006357
Synonyms: regulation of transcription from Pol II promoter; regulation of transcription from RNA polymerase II promoter
Parent terms: is a regulation of DNA-templated transcription
Regulates: regulates transcription by RNA polymerase II
Child terms with annotated genes: negative regulation of transcription by RNA polymerase II (15); positive regulation of transcription by RNA polymerase II (18); regulation of transcription initiation by RNA polymerase II (3); regulation of ribosomal protein gene transcription by RNA polymerase II (2)
